# Leukocytosis

Organism: Homo sapiens
Source: Rat Genome Database disease ontology annotations
Evidence codes: EXP inferred from experiment; IAGP association of genotype and phenotype; IDA direct assay; IMP mutant phenotype; ISO sequence orthology

A transient increase in the number of leukocytes in a body fluid.

Genes annotated directly (12):
- FLT3 (fms related receptor tyrosine kinase 3): EXP from CTD PMID:27099147
- IL1RN (interleukin 1 receptor antagonist): IDA PMID:10085034
- KRAS (KRas proto-oncogene, GTPase): EXP from CTD PMID:27725143
- CSF3 (colony stimulating factor 3): IMP PMID:18756972
- CSF3R (colony stimulating factor 3 receptor): EXP from CTD PMID:19620628
- NRAS (NRAS proto-oncogene, GTPase): EXP from CTD PMID:27725143; IAGP from ClinVar; IAGP from ClinVar PMID:19681119
- NPY5R (neuropeptide Y receptor Y5): ISO PMID:12417430
- IL1B (interleukin 1 beta): EXP from CTD PMID:1884014; IDA PMID:1581467; ISO PMID:19633061
- ITGA4 (integrin subunit alpha 4): ISO PMID:12626659
- TNFRSF1A (TNF receptor superfamily member 1A): IAGP from ClinVar; IAGP from ClinVar PMID:11443543
- APC (APC regulator of Wnt signaling pathway): EXP from CTD PMID:27725143
- KNG1 (kininogen 1): ISO PMID:5116037

Further genes annotated to more specific terms (17):
- AMZ2 (archaelysin family metallopeptidase 2)
- CARD11 (caspase recruitment domain family member 11)
- DAZAP1 (DAZ associated protein 1)
- FCN1 (ficolin 1)
- GATA1 (GATA binding protein 1)
- KLHL6 (kelch like family member 6)
- NOTCH2 (notch receptor 2)
- OAS1 (2'-5'-oligoadenylate synthetase 1)
- PTAFR (platelet activating factor receptor)
- RAPGEF1 (Rap guanine nucleotide exchange factor 1)
- SEC14L1 (SEC14 like lipid binding 1)
- SLC35A2 (solute carrier family 35 member A2)
- SLC35A5 (solute carrier family 35 member A5)
- SP4 (Sp4 transcription factor)
- TET2 (tet methylcytosine dioxygenase 2)
- TMED9 (transmembrane p24 trafficking protein 9)
- VMP1 (vacuole membrane protein 1)

Identifier: DOID:9001039
Synonyms: Pleocytosis
Parent terms: is a Pathologic Processes; is a leukocyte disease
Child terms with annotated genes: immunodeficiency 100 (1); Leukemoid Reaction (1); Lymphocytosis (12); Monocytosis (2); Neutrophilia (2)
